# regulation of establishment of cell polarity

Organism: Homo sapiens
Source: Harmonizome dataset GO Biological Process Annotations 2023
Set type: biological process
Association: gene-biological process associations from curated gene annotations
Measurement: association by literature curation

Any process that modulates the frequency, rate or extent of establishment of cell polarity. (Gene Ontology, GO_2000114)

Genes (18):
- ANKFN1 (ankyrin repeat and fibronectin type III domain containing 1)
- ARFGEF1 (ARF guanine nucleotide exchange factor 1)
- BCAS3 (BCAS3 microtubule associated cell migration factor)
- CDH5 (cadherin 5)
- CYRIB (CYFIP related Rac1 interactor B)
- GSN (gelsolin)
- KANK1 (KN motif and ankyrin repeat domains 1)
- KIF20B (kinesin family member 20B)
- KRIT1 (KRIT1 ankyrin repeat containing)
- PLEKHG3 (pleckstrin homology and RhoGEF domain containing G3)
- PTK2B (protein tyrosine kinase 2 beta)
- RACK1 (receptor for activated C kinase 1)
- RAP1B (RAP1B, member of RAS oncogene family)
- RIPOR2 (RHO family interacting cell polarization regulator 2)
- ROCK1 (Rho associated coiled-coil containing protein kinase 1)
- ROCK2 (Rho associated coiled-coil containing protein kinase 2)
- RUFY3 (RUN and FYVE domain containing 3)
- SHTN1 (shootin 1)

Link: http://amigo.geneontology.org/amigo/term/GO_2000114
